epithelial cell differentiation
Homo sapiens, Harmonizome dataset GO Biological Process Annotations 2023

The process in which a relatively unspecialized cell acquires specialized features of an epithelial cell, any of the cells making up an epithelium. (Gene Ontology, GO_0030855)

Link: http://amigo.geneontology.org/amigo/term/GO_0030855
Set type: biological process
Association: gene-biological process associations from curated gene annotations
Measurement: association by literature curation

Genes (133):
KRT37, TOLLIP, ANXA1, GLI1, TBX1, KRT27, YAP1, SETSIP, KRT24, E2F8, UPK1B, OVOL2, MESP1, KRT38, KRT10, KRT12, KRT16, AKT1, CPT1A, BASP1, PCNA, EDF1, OVOL3, KRT4, PAX2,
KRT40, AKR1C1, PLAAT3, LOC100653049, HDAC2, ERBB4, CDHR2, KRT33A, ANXA7, UPK1A, E2F7, SPINK5, KRT13, KRT28, PROX1, PCK1, KRT36, KRT32, KRT19, GATA3, SIX1, DNPH1, KRT25, PTER, CNN3,
KRT39, DHRS9, DEUP1, GSTA2, LGALS3, GSTA1, ZDHHC7, E2F4, UPK3A, DAB2, KRT14, HSF4, VDAC1, CRYGD, TCF21, CBR1, KRT26, HDAC1, LATS1, ANXA4, MAF, ZNF703, SULT1B1, AKR1C2, FZD7,
SIX3, CASP6, TST, RHCG, PIH1D1, MCIDAS, RAB10, KRT3, SCRIB, GSTK1, PCK2, AKT2, OVOL1, IRF6, KRT17, HNRNPH3, KRT33B, FGFR2, FSTL1, TAGLN, VIL1, TAGLN2, CTSB, PGK1, PLAAT1,
UPK2, GRHL2, EHF, CES1, KRT15, GATA6, KRT35, CCNO, BMP4, WT1, KRT23, ACADVL, TDRD7, ALDOC, BDH2, KRT20, JAG1, TPP1, CDK1, ACTL8, KDR, KRT9, ASCL1, CITED1, DLX3,
PPARG, KDM6B, SCUBE1, KRT34, KRT31, DMBT1, VEGFA, FN3K
